TG(20:3n6/22:4(7Z,10Z,13Z,16Z)/18:3(9Z,12Z,15Z))
Homo sapiens, Harmonizome dataset HMDB Metabolites of Enzymes

Link: http://www.hmdb.ca/metabolites/HMDB53910
Set type: metabolite
Association: protein-metabolite associations by manual literature curation
Measurement: association by literature curation

Genes (34):
- CPT1A (carnitine palmitoyltransferase 1A)
- MOGAT3 (monoacylglycerol O-acyltransferase 3)
- MTTP (microsomal triglyceride transfer protein)
- CD36 (CD36 molecule (CD36 blood group))
- CPT1B (carnitine palmitoyltransferase 1B)
- P4HB (prolyl 4-hydroxylase subunit beta)
- APOC3 (apolipoprotein C3)
- LIPG (lipase G, endothelial type)
- MOGAT1 (monoacylglycerol O-acyltransferase 1)
- LIPA (lipase A, lysosomal acid type)
- CETP (cholesteryl ester transfer protein)
- PNLIPRP2 (pancreatic lipase related protein 2 (gene/pseudogene))
- PNLIPRP1 (pancreatic lipase related protein 1)
- APOA4 (apolipoprotein A4)
- PNLIP (pancreatic lipase)
- APOE (apolipoprotein E)
- SLC27A1 (solute carrier family 27 member 1)
- CES1 (carboxylesterase 1)
- APOA1 (apolipoprotein A1)
- PNPLA3 (patatin like domain 3, 1-acylglycerol-3-phosphate O-acyltransferase)
- APOB (apolipoprotein B)
- PNPLA4 (patatin like domain 4, phospholipase and triacylglycerol lipase)
- CPT2 (carnitine palmitoyltransferase 2)
- PLB1 (phospholipase B1)
- DGAT2 (diacylglycerol O-acyltransferase 2)
- MOGAT2 (monoacylglycerol O-acyltransferase 2)
- CEL (carboxyl ester lipase)
- LIPC (lipase C, hepatic type)
- LPL (lipoprotein lipase)
- LIPE (lipase E, hormone sensitive type)
- DGAT1 (diacylglycerol O-acyltransferase 1)
- MGLL (monoglyceride lipase)
- APOA5 (apolipoprotein A5)
- LIPF (lipase F, gastric type)
